Organism: Homo sapiens
Source: Harmonizome dataset GO Cellular Component Annotations 2025
Set type: cellular component
Association: gene-cellular component associations from curated gene annotations
Measurement: association by literature curation

Genes (223):
VIPAS39, VOPP1, TPT1, VPS11, HLA-DRB5, HLA-DPA1, CD63, ANXA8L1, ATP13A2, VPS4A, CHMP1A, SLC30A4, NBR1, ATG9A, AP5Z1, HDAC6, SFTPA2, TMED7-TICAM2, CLTCL1, IL12A, HLA-DQA2, CHID1, ANXA6, TMEM230, LAMP5,
MREG, RNF149, RNF148, RAB27A, ABCA5, TSG101, MAPK3, VPS33B, LAMP2, BACE1, SLC38A9, ECPAS, SLC9A9, LAMTOR3, LAMTOR4, RAPGEF2, MAP2K2, PIK3R4, CLN3, MVB12B, VTI1B, FYCO1, SDF4, CXCR4, WDR91,
PIP4P2, LAMP3, ABCA3, CLCN3, LGMN, WDR81, CHMP6, PIP4P1, VTI1A, NSG1, TMEM59, CHMP2A, MAPK1, HLA-DOA, SLC6A4, TTPA, RMC1, AP5M1, ANXA2, SCARB2, CHMP5, BAIAP3, CHMP7, LAPTM4A, ANKRD13B,
MON1A, SNX14, IL12B, CCZ1B, TF, GRIN2B, PNKD, ATP13A5, KIDINS220, SLC39A14, OSBPL1A, CHMP1B, CYB561A3, STX7, CTSL, VPS41, NSG2, RAB9B, VPS39, VAMP8, VPS26B, HLA-DRA, PLD3, PRICKLE1, HLA-DQB2,
CDC50A, MAGI2, F2R, VAC14, AP5B1, STARD3NL, EXOC8, LAMTOR5, ELAPOR1, DYSF, SLC29A3, HLA-DMB, PIK3C3, ENTREP1, VPS33A, ZP2, SFTPA1, VAMP5, MFSD12, STX8, FIG4, ARAP1, CD68, RAB27B, HLA-DRB4,
SFTPD, RAB7B, VAMP7, B2M, TMEM192, ATP9A, RNF103-CHMP3, SNX16, PARM1, IFITM2, VPS35, GOSR2, RNF128, MTMR4, CST7, SNF8, SLC30A3, RAB11A, SLC11A2, LAMP1, STEAP3, SLC31A2, UBXN6, ATP10B, LRAT,
SIGLEC1, ANKRD27, ATP7A, CTNS, PIKFYVE, SPPL2A, SPAAR, RNF133, HLA-DOB, HLA-DRB1, HLA-DRB3, IGF2R, STARD3, ZFYVE26, CHMP4B, SLC30A2, CHMP4C, RAB7A, CD74, BST2, MCOLN1, MYO5A, VPS16, PCSK9, ATP13A3,
VPS8, RAP1A, CHMP2B, UVRAG, VPS18, MARCHF1, RNF13, DENND10, RAB14, SRC, RAB9A, KCNK6, MTM1, MON1B, BLTP3A, HLA-DQA1, SLC11A1, RUBCN, ABHD6, CLEC16A, CD79A, CTSS, AP5S1, ATP7B, MICALL1,
VPS13C, LDLR, LAMTOR2, VTA1, NPC1, ANKRD13A, MAP2K1, TMEM25, KCNQ1, VPS36, MBL2, LAPTM4B, ATP13A4, SFTPB, CRHBP, GRN, HLA-DMA, SORL1, TMEM9, LAMTOR1, NTRK1, MARCHF8, MAPKAP1

Gene list: late endosome
A prelysosomal endocytic organelle differentiated from early endosomes by lower lumenal pH and different protein composition. Late endosomes are more spherical than early endosomes and are mostly juxtanuclear, being concentrated near the microtubule organizing center. (Gene Ontology, GO_0005770)
Link: http://amigo.geneontology.org/amigo/term/GO:0005770
